Organism: Homo sapiens
Source: ChEA3 tissue library, lymphatic
Content: genes co-expressed with the factor in samples of this tissue

Co-expressed genes (300):
RP11-40A7.2, BDP1, ZNF33BP1, ERI2, DEUP1, EEF1B2P8, GTF2H2, TMEFF2, AC142525.1, HTR2C, FOXA1, GRK1, SELENOI, VDAC2P1, PPP3CA, MAGEA2, STEAP2, ZNF519P3, RP11-744O11.2, AC003989.3, CARS1P2, RP11-810K23.9, RP11-1J11.1, GPRIN2, EFL1P2,
DBT, MAGEA3, AC133551.1, CDC42EP3P1, EPHA6, MME, TP53TG3F, GAGE12F, GAGE12G, LENEP, VCY, VCY1B, IGHV1OR15-6, RP11-810K23.10, AC009237.2, ZBBX, HOXB13, RP11-137L10.5, RP11-498E11.2, STEAP1, OR13K1P, SNX18P1Y, USP54, MAGEA12, NF1P2,
AMELX, SACK1A, RP11-20I6.1, RP11-241F15.3, AC003989.4, IL1RAPL1, CNTNAP4, RBBP8NL, AP1M2, RLN1, THAP12P4, NF1P1, NF1P9, GPR158, ARHGEF26, RP11-429A20.2, TTC6, NBEAP1, CSAG4, OR52E7P, OR8D1, FBXL17, PATE3, LRBA, RANBP3L,
RP11-419C19.3, OCLN, AR, GAGE1, BCAP31P1, MAGEA6, CFAP69, POTEI, USP24P1, RP11-497H16.8, AC124312.1, PPFIA2, STX19, OR11J2P, PRKD1, RAB6C, GTF2IP3, TMEM125, RPS26P5, SYCE3, RP11-566K19.11, RP11-476J6.1, RP11-32B5.2, CSAG1, RP11-678L1.1,
OR7E91P, FKTN, HMGN1P12, CCNJP2, KLHL1, CTC-830E23.1, WDR72, RP11-566K19.8, PKP3, RP11-419C19.1, ZNF519P2, RP11-1081M5.3, SNX18P12, SLC30A4, RP11-341B24.3, USP9Y, OR7E96P, BNIP3P39, FAN1, OR52Q1P, NCAM2, RP11-299A16.1, MTCO3P39, OR8B4, GAGE13,
RP11-241F15.1, PTGFR, RP11-174F8.1, FOLH1, BARD1, TNFRSF19, CDS1, RNF224, OR52E4, DNASE2B, ANK3, DSC2, COX7B2, PHF2P2, ZNF728, MIA3, OR8F1P, RP11-500K19.2, GRHL2, RP11-478B11.2, ANKRD20A8P, ELMOD2, RP11-928F19.3, AKAP8P1, RP11-15B17.2,
CARTPT, CDK19, NAALADL2, RP11-378J18.6, RP11-241F15.10, HOXC13, ADGRG6, FOXD4L5, OR11J5P, RP11-512G4.1, TMEM144, RP11-1084J3.3, LDHAL6EP, PRAC1, GULP1, SLC4A4, BSNDP2, RP11-608O8.2, CPNE3, SSX2IP, OR8B1P, RP5-1046G13.2, STXBP5L, CMTM4, HLTF,
OR13H1, PEG3, OR8D2, MAOA, CLUL1, MANEA, RNF225, IBTK, OR13E1P, CSMD1, ITPRID2, CLDN12, LUZP2, CH17-38B12.4, SH3RF1, PCDHGB1, PODXL2, PLA2G4F, RP1-206D15.5, SP9, KB-1562D12.3, CYP4F30P, GARIN6, SNX18P2, RP3-405J10.5,
CDK4P1, DSEL, ARFGEF3, SLC39A6, ARHGAP42P1, RP11-439M15.1, AIDA, KDM6A, TRAM1L1, RP11-846F4.10, SLC33A1, EPB41L4B, SLC9A2, LTN1, RAB6C-AS1, ACP3, ACACA, CLDN7, LAMA3, SVIP, RDH11, NUDT12, MAGEA2B, RP11-433A19.2, RLN2,
MYO6, HACD3, CSPG5, RP11-554D14.3, C1orf116, ENDOD1, PCNAP1, OR52E6, RP11-548K12.3, TP53TG3B, RP11-346C16.6, OR1AA1P, RPL12P20, TBX3, WNK3, RP11-525G12.1, RP11-521A24.1, ST13P2, RP11-139F4.2, NRSN1, NETO1, CFAP276, CDRT15P10, IMPG1, OR8B6P,
NKX3-1, PRUNE2, ZNF680, LRRC31, RAB19, TMC4, FAM218A, GTF2H2B, SYT4, PCDHB5, RP11-268G12.2, OPRK1, LRRC58, RWDD2A, ZNF840P, POTEC, AC136352.3, GPR63, SLITRK3, RP11-673D15.7, AFF4, RAB6D, CLCN3, CYP2C58P, CFL1P7,
POTEF, ZBTB41, GFM2, TRUB1, OR52E5, RP11-629O19.1, DMXL1, ABHD10, KLKP1, AC018865.11, SDHDP1, CASKIN1, MTCO3P38, PURA, MKRN2OS, DEFB126, ZNF248, C10orf62, ARHGAP42P2, PIGN, GAGE12J, NIPSNAP3A, GTF2H2C, CXADRP2, RP11-72M10.4

Transcription factor: ZSCAN23 (zinc finger and SCAN domain containing 23)
